GO term: carbohydrate metabolic process
Species: Aspergillus nidulans FGSC A4
Database: Gene Ontology annotations
Description: The chemical reactions and pathways involving carbohydrates, any of a group of organic compounds based of the general formula Cx(H2O)y.
Identifier: GO:0005975
Synonyms: carbohydrate metabolism
Parent terms: is a primary metabolic process
Child terms with annotated genes: polysaccharide metabolic process (153); monosaccharide metabolic process (56); hexitol metabolic process (9); glycerol metabolic process (6); glyoxylate cycle (3); oligosaccharide metabolic process (21); carbohydrate biosynthetic process (48); carbohydrate catabolic process (192); D-gluconate metabolic process (1); D-glucarate metabolic process (1); carbohydrate phosphorylation (2)
Aspect: biological process
Evidence codes: IBA biological aspect of ancestor; IEA electronic annotation; IMP mutant phenotype

Genes annotated directly (3):
- ANIA_07588 (ribulose-phosphate 3-epimerase RPE1): involved in, IBA; IEA
- pgmB: involved in, IBA; IEA
- tpsA: acts upstream of or within, IMP PMID:11429462

Genes annotated directly: involved in, IEA (253):
abfB, abnA, abnB, abnC, abnD, afcA, agdC, agdD, agl8, aglB, aglD, agm1, ags1, ags2, ams1, AN8327, ANIA_00022, ANIA_00160, ANIA_00194, ANIA_00221, ANIA_00240, ANIA_00245, ANIA_00280, ANIA_00285, ANIA_00299,
ANIA_00351, ANIA_00383, ANIA_00393, ANIA_00487, ANIA_00509, ANIA_00517, ANIA_00541, ANIA_00549, ANIA_00551, ANIA_00711, ANIA_00933, ANIA_01043, ANIA_01057, ANIA_01197, ANIA_01273, ANIA_01416, ANIA_01418, ANIA_01477, ANIA_01502, ANIA_01568, ANIA_01607, ANIA_01680, ANIA_01715, ANIA_01744, ANIA_01852,
ANIA_01870, ANIA_01888, ANIA_02017, ANIA_02018, ANIA_02045, ANIA_02180, ANIA_02217, ANIA_02325, ANIA_02334, ANIA_02356, ANIA_02395, ANIA_02424, ANIA_02463, ANIA_02533, ANIA_02554, ANIA_02599, ANIA_02631, ANIA_02633, ANIA_02638, ANIA_02664, ANIA_02690, ANIA_02804, ANIA_02805, ANIA_02824, ANIA_02875,
ANIA_02970, ANIA_03009, ANIA_03049, ANIA_03053, ANIA_03054, ANIA_03184, ANIA_03196, ANIA_03200, ANIA_03201, ANIA_03308, ANIA_03309, ANIA_03354, ANIA_03360, ANIA_03388, ANIA_03402, ANIA_03432, ANIA_03504, ANIA_03566, ANIA_03641, ANIA_03733, ANIA_03764, ANIA_03780, ANIA_03837, ANIA_03883, ANIA_03914,
ANIA_03916, ANIA_03950, ANIA_03991, ANIA_04255, ANIA_04504, ANIA_04507, ANIA_04591, ANIA_04629, ANIA_04823, ANIA_04843, ANIA_04913, ANIA_05012, ANIA_05061, ANIA_05077, ANIA_05305, ANIA_05306, ANIA_05361, ANIA_05454, ANIA_05589, ANIA_05748, ANIA_05907, ANIA_06113, ANIA_06286, ANIA_06324, ANIA_06388,
ANIA_06472, ANIA_06518, ANIA_06620, ANIA_06673, ANIA_06751, ANIA_06792, ANIA_06819, ANIA_06929, ANIA_06948, ANIA_06985, ANIA_07120, ANIA_07151, ANIA_07241, ANIA_07275, ANIA_07307, ANIA_07313, ANIA_07401, ANIA_07402, ANIA_07613, ANIA_07828, ANIA_07864, ANIA_07886, ANIA_08421, ANIA_08432, ANIA_08465,
ANIA_08477, ANIA_08481, ANIA_08606, ANIA_08792, ANIA_08953, ANIA_08999, ANIA_09183, ANIA_09327, ANIA_09380, ANIA_09383, ANIA_09390, ANIA_09443, ANIA_09524, ANIA_10060, ANIA_10124, ANIA_10222, ANIA_10274, ANIA_10277, ANIA_10309, ANIA_10345, ANIA_10375, ANIA_10376, ANIA_10420, ANIA_10502, ANIA_10505,
ANIA_10672, ANIA_10779, ANIA_10838, ANIA_10867, ANIA_10919, ANIA_10935, ANIA_10959, ANIA_11038, ANIA_11054, ANIA_11059, ANIA_11063, ANIA_11078, ANIA_11143, ANIA_11163, ANIA_11233, ANIA_11626, atg26, be1, bglA, bglB, bglC, bglD, bglE, bglF, bglG,
bglH, bglI, bglJ, bglK, bglL, bglM, bglN, bglO, bgt1, btgC, btgE, bxlB, cbhA, cbhB, cbhC, celB, chiA, chiB, cwh41, eglC, eglD, fbp1, gfa1, glpV, hxkA,
lacA, lacB, lamB, manA, manF, mndA, mndB, mns1B, pgaB, pgaD, pgaX-1, pgaX-2, pgxB, rglA, rglB, rglC, rhgA, scw4, treA, treB, utr2, xgeA, xghA, xkiA, xlnA,
xlnB, xlnC, xlnD

Genes annotated directly: involved in, IBA (5):
- ANIA_03059 (protein pgmA)
- ANIA_10973 (putative citrate synthase)
- ANIA_01216 (glycerol-1-phosphatase gppA)
- citA
- mcsA (citrate (Si)-synthase mcsA)

Further genes annotated to more specific terms (141):
abfA abfC acuD acuE acuF aglC aglG aguA AN2528 ANIA_00034 ANIA_00036 ANIA_00137 ANIA_00388 ANIA_00613 ANIA_00774 ANIA_00942 ANIA_01202 ANIA_01332 ANIA_01349 ANIA_02016 ANIA_02059 ANIA_02440 ANIA_02583 ANIA_02666 ANIA_02709
ANIA_02951 ANIA_03013 ANIA_03112 ANIA_03223 ANIA_03326 ANIA_03336 ANIA_03369 ANIA_03700 ANIA_03729 ANIA_03730 ANIA_03774 ANIA_03925 ANIA_04082 ANIA_04336 ANIA_04462 ANIA_04727 ANIA_04825 ANIA_04860 ANIA_04957 ANIA_05123 ANIA_05463 ANIA_05672 ANIA_05808 ANIA_05818 ANIA_05843
ANIA_05908 ANIA_06035 ANIA_06037 ANIA_06182 ANIA_06405 ANIA_06470 ANIA_06571 ANIA_06857 ANIA_07349 ANIA_07511 ANIA_07871 ANIA_07966 ANIA_07995 ANIA_08010 ANIA_08068 ANIA_08109 ANIA_08392 ANIA_08444 ANIA_08480 ANIA_08552 ANIA_08639 ANIA_08846 ANIA_08947 ANIA_08969 ANIA_09166
ANIA_10054 ANIA_10533 ANIA_10550 ANIA_10599 ANIA_10844 ANIA_11152 atg12 atg18 atg2 atg3 axeA axhA-1 axhA-2 cut1 cut2 cut3 eglA eglB enoA exg1 exgB exgD exgO faeC galA
ganB gcy1 gel1 gel2 gldB gpdA gsdA hsv2 leu2A manB manC manD manE mpdA orlA pelA pelB pelC pelD pelF pgkA phoC pkiA plyA plyB
plyD plyE plyF plyG plyH pmeA sec53 tpiA ugp1 veA velB vosA xdhA xgcA xlnR xyrA
